microRNA set: regulation of modification of postsynaptic structure
Species: Homo sapiens
Database: miEAA, miRPathDB GO Biological process mature

microRNAs (2):
hsa-miR-221-3p, hsa-miR-31-5p
